Phenotype: decreased susceptibility to hypertension
Species: Rattus norvegicus
Database: Rat Genome Database, Mammalian Phenotype annotations
Description: less likely than normal to develop sustained high blood pressure at a level that is likely to result in cardiovascular disease and/or other pathological states
Identifier: MP:0012046
Parent terms: is a hypertension

Genes whose perturbation gives this phenotype (5):
- Kcnj1 (potassium inwardly-rectifying channel, subfamily J, member 1): PMID:23753405
- Plekha7 (pleckstrin homology domain containing A7): PMID:25136115
- Sh2b3 (SH2B adaptor protein 3): PMID:25776069
- Nox4 (NADPH oxidase 4): PMID:26644237
- Ncf2 (neutrophil cytosolic factor 2): PMID:22326221
